# pyrimidine nucleotide transmembrane transporter activity (GO:0015218)

Organism: Mus musculus
Source: miEAA, GO Annotations indirect mature

microRNAs (2):
mmu-miR-1952 mmu-miR-677-5p
